B cells, Lymph node
Mus musculus, singleCellBase

Papers: A Single-Cell Transcriptional Roadmap of the Mouse and Human Lymph Node Lymphatic Vasculature
Tissue: Lymph node

Markers, PMID 32426372 (1):
- Ptprc (protein tyrosine phosphatase receptor type C)
